Organism: Gallus gallus
Source: miRDB v6.0
Method: targets predicted by MirTarget, scored from 50 to 100; a score above 80 is most likely real

Predicted targets, score 80 to 90 (88):
LVRN, LOC421740, ACP2, MAP2K4, LARP1, ZNF804B, WSCD1, FAM53B, GLIS3, TATDN1, C12orf75, NDUFS1, FOXN3, ABCC9, SOCS6, CCAR1, PIGG, SARM1, CCDC186, CHN1, EGF, ITPR2, MOSPD2, TGFB2, TBC1D5,
ECI2, NXPE3, COL15A1, CPSF3, TMEM33, SLIT3, TEAD1, OFCC1, MYL10, NME1, GPR12, IMPAD1, PTGS2, CPA6, SH3BGRL, SLC6A4, FAM120C, COX19, CNTN5, PCMTD1, CDH5, BOLL, RPTOR, VPS39, NAF1,
CLIC4, NR2C1, LPP, ADGRL4, C1QL3, CCSER1, RNF32, TMEFF2, LMOD3, COX20, GAS2, REEP2, BEND7, PTPRM, TXNDC12, U2SURP, SLC5A1, SAMD12, CD200R1B, LDB2, IPCEF1, SMARCA2, PUS10, CREG2, ABCD3,
DNAJB4, CREB1, ACSS2, LSM14A, PLG, NREP, MPC1L, LPCAT1, SPHKAP, R3HDM1, PRDM6, MYPN, MCF2

Predicted targets, score 90 to 100 (54):
- ADAP2 (ArfGAP with dual PH domains 2)
- ATP10A (ATPase phospholipid transporting 10A (putative))
- AVL9 (AVL9 cell migration associated)
- BRI3BP (BRI3 binding protein)
- CBP7H1 (corneous beta protein family 7 subfamily H member 1)
- CETN4 (centrin 4)
- CRIPT (CXXC repeat containing interactor of PDZ3 domain)
- CST7 (cystatin F)
- CTDSPL2 (CTD small phosphatase like 2)
- DCLK1 (doublecortin like kinase 1)
- DNAJC21 (DnaJ heat shock protein family (Hsp40) member C21)
- FBXW2 (F-box and WD repeat domain containing 2)
- FNDC1 (fibronectin type III domain containing 1)
- GAB2 (GRB2 associated binding protein 2)
- GDAP1L1 (ganglioside induced differentiation associated protein 1 like 1)
- GKAP1 (G kinase anchoring protein 1)
- HECW2 (HECT, C2 and WW domain containing E3 ubiquitin protein ligase 2)
- HPS5 (HPS5 biogenesis of lysosomal organelles complex 2 subunit 2)
- IGF2BP3 (insulin like growth factor 2 mRNA binding protein 3)
- ISL1 (ISL LIM homeobox 1)
- KYNU (kynureninase)
- LETM1 (leucine zipper and EF-hand containing transmembrane protein 1)
- LIN28B (lin-28 homolog B)
- LNPEP (leucyl and cystinyl aminopeptidase)
- LOC107056693 (uncharacterized LOC107056693)
- MACC1 (MACC1, MET transcriptional regulator)
- MARVELD2 (MARVEL domain containing 2)
- MFSD14A (major facilitator superfamily domain containing 14A)
- MFSD6 (major facilitator superfamily domain containing 6)
- MPP6 (membrane palmitoylated protein 6)
- MRPL3 (mitochondrial ribosomal protein L3)
- MYOZ2 (myozenin 2)
- NBEA (neurobeachin)
- NTNG1 (netrin G1)
- OMA1 (OMA1 zinc metallopeptidase)
- OSBPL6 (oxysterol binding protein like 6)
- PAG1 (phosphoprotein membrane anchor with glycosphingolipid microdomains 1)
- PIAS2 (protein inhibitor of activated STAT 2)
- PKP2 (plakophilin 2)
- PRR14L (proline rich 14-like)
- PTGR1 (Prostaglandin reductase 1)
- PTPN12 (protein tyrosine phosphatase, non-receptor type 12)
- RANBP3L (RAN binding protein 3 like)
- RBPJ (recombination signal binding protein for immunoglobulin kappa J region)
- RND3 (Rho family GTPase 3)
- SEMA3A (semaphorin 3A)
- SLC8A1 (solute carrier family 8 member A1)
- SMAP1 (small ArfGAP 1)
- STON2 (stonin 2)
- STX2 (syntaxin 2)
- THL (tyrosine hydroxylase)
- TNS3 (tensin 3)
- VPS37A (VPS37A subunit of ESCRT-I)
- WDR33 (WD repeat domain 33)

Transcript models since retired from RefSeq, score 80 or more (89):
XM_015281898, XM_015280412, XM_015279385, XM_015282854, XM_015287743, XM_004939933, XM_004943012, XM_015289489, XM_015283443, XM_015280478, XM_015289358, XM_015281666, XM_422137, XM_015283445, XM_015276893, XM_015291435, XM_015283446, XM_015291438, XM_015286176, XM_015292114, XM_015285733, XM_015283449, XM_015284946, XM_015292118, XM_015273238,
XM_015287741, XM_015288597, XM_015292115, XM_015283741, XM_015286177, XM_015275987, XM_015287740, XM_015276889, XM_015287278, XM_015283447, XM_015283442, XM_015283742, XM_015283444, XM_015287281, XM_015275173, XM_015276892, XM_004939934, XM_015286134, XM_015287280, XM_015275156, XM_015273242, XM_015281846, XM_015280488, XM_015287276, XM_003641286,
XM_015287275, XM_004943009, XM_015286178, XM_015295614, XM_015281443, XM_015276888, XM_015276891, XM_015283439, XM_015283448, XM_015275154, XM_015281845, XM_004936666, XM_015289907, XM_015289356, XM_015281844, XM_015276890, XM_015283438, XM_015285732, XM_004942018, XM_015280366, XM_015284603, XM_015288956, XM_004940221, XM_015283450, XM_015279379,
XM_003642995, XM_015283054, XM_015280479, XM_015291436, XM_015278650, XM_015278664, XM_015287742, XM_015291440, XM_015297239, XM_015283441, XM_015291439, XM_015289911, XM_015282745, XM_015280413

microRNA: gga-miR-10585-5p
